Therapeutic Target Database, patented-recorded target

Drugs by highest clinical status
Patented: US8598172, 1 (inhibitor)
Investigative: ON-123 (inhibitor)

Function: Polo-like kinases act by binding and phosphorylating proteins are that already phosphorylated on a specific motif recognized by the POLO box domains. Phosphorylates CENPJ, NPM1, RAPGEF2, RASGRF1, SNCA, SIPA1L1 and SYNGAP1. Plays a key role in synaptic plasticity and memory by regulating the Ras and Rap protein signaling: required for overactivity-dependent spine remodeling by phosphorylating the Ras activator RASGRF1 and the Rap inhibitor SIPA1L1 leading to their degradation by the proteasome. Conversely, phosphorylates the Rap activator RAPGEF2 and the Ras inhibitor SYNGAP1, promoting their activity. Also regulates synaptic plasticity independently of kinase activity, via its interaction with NSF that disrupts the interaction between NSF and the GRIA2 subunit of AMPARs, leading to a rapid rundown of AMPAR-mediated current that occludes long term depression. Required for procentriole formation and centriole duplication by phosphorylating CENPJ and NPM1, respectively. Its induction by p53/TP53 suggests that it may participate in the mitotic checkpoint following stress. Tumor suppressor serine/threonine-protein kinase involved in synaptic plasticity, centriole duplication and G1/S phase transition.
EC number: EC 2.7.11.21
Class: Kinase
Synonyms: hSNK; hPlk2; Serum-inducible kinase; Serine/threonine-protein kinase SNK; Serine/threonine-protein kinase PLK2; SNK; PLK-2
Gene: PLK2
Target: Polo-like kinase 2 (PLK2)
